GO term: 3-keto-5-aminohexanoate cleavage activity
Species: Pseudomonas aeruginosa PAO1
Database: Gene Ontology annotations
Description: Catalysis of the reaction: 3-keto-5-aminohexanoate + acetyl-CoA = L-3-aminobutyryl-CoA + acetoacetate.
Identifier: GO:0043720
Synonyms: 3-keto-5-aminohexanoate cleavage enzyme
Parent terms: is a acyltransferase activity, transferring groups other than amino-acyl groups
Aspect: molecular function
Evidence codes: IEA electronic annotation

Genes annotated directly (2):
- PA0812 (hypothetical protein): enables, IEA
- cdhC (carnitine dehydrogenase): enables, IEA
